Smarcb1 (SWI/SNF related BAF chromatin remodeling complex subunit B1)
Mus musculus, RegNetwork

Targets (31):
- Rnf2 (ring finger protein 2)
- Smarcd3 (SWI/SNF related BAF chromatin remodeling complex subunit D3)
- Actl6b (actin-like 6B)
- Smarcd2 (SWI/SNF related BAF chromatin remodeling complex subunit D2)
- Actl6a (actin-like 6A)
- Smarcc1 (SWI/SNF related BAF chromatin remodeling complex subunit C1)
- Arid1a (AT-rich interaction domain 1A)
- Yeats4 (YEATS domain containing 4)
- Cdkn1c (cyclin dependent kinase inhibitor 1C)
- Smarca2 (SWI/SNF related BAF chromatin remodeling complex subunit ATPase 2)
- Smarcc2 (SWI/SNF related BAF chromatin remodeling complex subunit C2)
- Sox2 (SRY (sex determining region Y)-box 2)
- Ywhaz (tyrosine 3-monooxygenase/tryptophan 5-monooxygenase activation protein, zeta polypeptide)
- Phf10 (PHD finger protein 10)
- Smarca4 (SWI/SNF related, matrix associated, actin dependent regulator of chromatin, subfamily a, member 4)
- Smarcd1 (SWI/SNF related BAF chromatin remodeling complex subunit D1)
- Sall4 (spalt like transcription factor 4)
- Runx1 (runt related transcription factor 1)
- Rb1cc1 (RB1-inducible coiled-coil 1)
- Pou5f1 (POU domain, class 5, transcription factor 1)
- Chaf1a (chromatin assembly factor 1, subunit A)
- Hdac2 (histone deacetylase 2)
- Top2b (topoisomerase (DNA) II beta)
- Jun (Jun proto-oncogene, AP-1 transcription factor subunit)
- Gli1 (GLI-Kruppel family member GLI1)
- Baz1b (bromodomain adjacent to zinc finger domain, 1B)
- Fos (Fos proto-oncogene, AP-1 transcription factor subunit)
- Ets2 (Ets proto-oncogene 2, transcription factor)
- Smarce1 (SWI/SNF related BAF chromatin remodeling complex subunit E1)
- Tfcp2l1 (transcription factor CP2-like 1)
- Mael (maelstrom spermatogenic transposon silencer)
